Organism: Homo sapiens
Source: Rat Genome Database disease ontology annotations
Evidence codes: IAGP association of genotype and phenotype

Genes annotated directly (1):
- SCN10A (sodium voltage-gated channel alpha subunit 10): IAGP from ClinVar; IAGP from OMIM; IAGP from ClinVar PMID:23115331; 6 more

Disease: familial episodic pain syndrome 2
A familial episodic pain syndrome characterized by adult-onset of paroxysmal pain mainly affecting the distal lower extremities that has material basis in heterozygous mutation in the SCN10A gene on chromosome 3p22.
Identifier: DOID:0111730
Synonyms: FEPS2
Parent terms: is a autosomal dominant disease; is a familial episodic pain syndrome
